StemCell_Komor05_37genes
Homo sapiens, GeneSigDB

SuppTable 6. Genes continuously regulated during megakaryopoietic differentiation with continuously decreasing expression

Tissue: Stem Cell
Study organism: Human
Platform: affy_U133A
Source paper: PMID 15955831, SuppTable61

Genes (36):
CHAF1A, NSD2, GINS3, NAA40, INTS7, RBL1, CENPM, CALR, ETFDH, LIG1, NCAPH, GOLIM4, PDSS2, BRCA1, MCM5, PRMT1, FANCI, MSH5, SERPINB2, MKI67, GMDS, POLD1, GINS2, TMEM177, AGK,
CEP63, GPATCH1, PLK4, RUVBL1, DSCC1, MRE11, ARMC6, DPH2, IPO5, CCDC22, IFT74
